primary ciliary dyskinesia 39
Mus musculus, Rat Genome Database disease ontology annotations

A primary ciliary dyskinesia characterized by ciliary kinetic defects in some patients, chronic sinopulmonary infections beginning soon after birth and laterality defects in about half of patients that has material basis in homozygous or compound heterozygous mutation in the LRRC56 gene on chromosome 11p15.5.

Identifier: DOID:0111854
Synonyms: CILD39; LRRC56-related condition; primary ciliary dyskinesia 39 with or without situs inversus
Parent terms: is a autosomal recessive disease; is a primary ciliary dyskinesia
Evidence codes: IAGP association of genotype and phenotype; ISO sequence orthology

Genes annotated directly (1):
- Lrrc56 (leucine rich repeat containing 56): IAGP from MouseDO; ISO from OMIM; ISO from ClinVar PMID:17576681; 1 more
